letrozole
Homo sapiens, DSigDB

Evidence: ChEMBL activity

Targets (2):
- CYP19A1 (cytochrome P450 family 19 subfamily A member 1)
- CYP3A4 (cytochrome P450 family 3 subfamily A member 4): AC50 5011.87 nM; Potency 5011.9 nM
